Relations of Homo sapiens SLC26A3 in curated interaction databases, through Pathway Commons

SLC26A3 interacts with NHERF1 (HPRD) [PMID 12369822]; NHERF2 (IntAct/BioGRID) [PMID 12369822].